Organism: Homo sapiens
Source: Enrichr library Cancer Cell Line Encyclopedia
Set type: genes highly expressed in a cancer cell line relative to other lines
Resource: https://portals.broadinstitute.org/ccle/home

Genes (279):
TRPC2 PGR BST1 RGS18 CNPY3 CTSG LILRB4 ZNF684 ZNF556 FUT7 KIAA0930 BARX1 LOC100130992 CYP46A1 LOC100271722 LOC441666 ZNF670 HK3 HOXA11-AS ZMYND12 MLNR EMB TASL CACNA2D3 GFI1
PHACTR3 NAGA MS4A7 SHOX2 HCK PARVG PPCS TDRD7 LOC254559 UTS2 CYSLTR1 KCNN2 DNAJC5B EXO5 HAL RNF175 AIF1 IRAK3 RUBCNL LRRC3B ALX1 HYAL3 ERICH4 SIRPB1 TREM2
ITGAM DYNLT5 LOC100507263 SKIDA1 ZFP2 CCR1 LYST MED8 CLTCL1 LOC151174 DCAF12L1 MCMDC2 GIMAP6 SLC2A9 DHRS9 B3GNT8 ZNF117 LOC100288198 STAR MS4A14 RNASE2 CXCR2 SCMH1 IRF8 TFEC
PPIE F13A1 TEX41 FAM124B LOC100130557 MS4A4A DOCK8-AS1 PECAM1 CX3CR1 CSF3R DCANP1 POU4F2 OLIG1 FES ITGAX MFSD2A RXFP1 RNASE3 C1orf162 ANKRD45 FRY-AS1 AZU1 SAMHD1 WDR49 ADRB1
CMYA5 BHLHE22 ITGB2 CNTN4 ST3GAL3 LIN7A ZNF669 LAIR1 LOC80054 LOC339524 SGIP1 LOC729178 HLX TNFSF14 MNDA KCNJ5-AS1 OMD LOC100507330 CCL23 PPIH THSD7A CAP1 ANKRD35 MEF2D C3orf80
POMC TCHH TIPE2 ZNF691 ZMPSTE24 MEFV FCER1G NUP214 ERMAP SLC22A16 TCEANC2 CARD9 FRY CD33 CA3 FUT4 LOC100506882 ZNF438 TBX18 COL9A2 GNPAT LOC100506014 XK SIGLEC7 TGM4
FLT3 AR CHI3L1 C1orf50 BMP8B CYTH4 PENK COL23A1 MLC1 ADORA3 VIT CSF1R LOC643072 RSPO1 IL6R SEMG1 LPL KIF17 KDM4A SLC2A5 LOC100128788 SMAP2 TTTY14 LOC100288432 DZANK1
ANKRD55 NCKAP1L OTULINL LOC100506585 ZFP69 MYBPH ADGRL3 SRGAP2 NIM1K NCAM2 P2RY2 LOC401463 PLB1 ABCC6 MS4A6A COL8A2 PRTN3 MROCKI MBNL1-AS1 HSD11B1 FBXO15 LOC285084 RET SERPINI2 IL12RB2
DEFB1 LOC285972 NLRP3 CEBPA SHE ELANE LTC4S PIWIL4 LOC283392 C1orf54 ZNF230 PLD4 TRAF3IP3 ZEB2 CPM PRSS36 SIRPD FAM163A MCEMP1 OTX1 PRAM1 IRF5 PPT1 CD300LF ATP8B4
PTPN7 FOXP2 RNASE2CP FOXJ3 TLR2 CD244 SZT2 TGM5 MS4A3 ZNF695 PSTPIP1 RLF THBS4 IGSF6 AGT LOC100329135 CFD AFG1L IPCEF1 ZNF662 DEFA4 SENP6 ARMH1 TNN C9ORF38
ADGRA2 MYO1F RRN3P2 CLEC11A CCR2 KCNMB1 TYROBP DMRTA2 CD93 PLPPR3 APOBR NFYC WDR91 LILRA2 GAPT DOK2 LAMP5 CITED4 PPP1R27 MEIOB LST1 CTPS1 CD1D ITGAL GPR63
SERPINB10 CKM DCAF12L2 NXF3

Gene list: THP1 HAEMATOPOIETIC AND LYMPHOID TISSUE
